regulation of viral transcription
Homo sapiens, Gene Ontology annotations

Any process that modulates the frequency, rate or extent of the transcription of the viral genome.

Identifier: GO:0046782
Parent terms: is a regulation of viral process
Regulates: regulates viral transcription
Child terms with annotated genes: negative regulation of viral transcription (6); positive regulation of viral transcription (3)
Aspect: biological process
Evidence codes: IDA direct assay; IEA electronic annotation

Genes annotated directly (1):
- TARBP2 (TARBP2 subunit of RISC loading complex): involved in, IDA PMID:11641396; IEA

Further genes annotated to more specific terms (9):
- DHX9 (DExH-box helicase 9)
- HEXIM1 (HEXIM P-TEFb complex subunit 1)
- IFITM3 (interferon induced transmembrane protein 3)
- LARP7 (La ribonucleoprotein 7, transcriptional regulator)
- MDFIC (MyoD family inhibitor domain containing)
- RSF1 (remodeling and spacing factor 1)
- SP100 (SP100 nuclear body protein)
- UBP1 (upstream binding protein 1)
- ZFP36 (ZFP36 zinc finger CCCH-type)
